GO term: deoxycytidyl transferase activity
Species: Drosophila melanogaster
Database: Gene Ontology annotations
Description: Catalysis of the insertion of a dCMP residue opposite a template abasic site in DNA.
Identifier: GO:0017125
Parent terms: is a nucleotidyltransferase activity
Aspect: molecular function
Evidence codes: IBA biological aspect of ancestor; ISS sequence or structural similarity

Genes annotated directly (1):
- Rev1 (DNA polymerase Rev1): enables, ISS; IBA
